Disease: MACROCEPHALY, NEURODEVELOPMENTAL DELAY, LYMPHOID HYPERPLASIA, AND PERSISTENT FETAL HEMOGLOBIN
Species: Homo sapiens
Database: Rat Genome Database disease ontology annotations
Description: This disease is characterized by clinically significant pharyngeal lymphoid hypertrophy, with adenoid overgrowth, frequent upper airway infections, and sleep apnea. Macrocephaly without structural brain abnormalities is present, and patients exhibit increased weight for height as well as delayed gross motor and impaired intellectual development.
Identifier: DOID:9002875
Synonyms: MNDLFH; ZBTB7A-RELATED CONDITION
Parent terms: is a Hyperplasia; is a Macrocephaly; is a Neurodevelopmental Disorders
Evidence codes: IAGP association of genotype and phenotype

Genes annotated directly (1):
- ZBTB7A (zinc finger and BTB domain containing 7A): IAGP from ClinVar; IAGP from OMIM; IAGP from ClinVar PMID:25741868
